Transcription factor: ZNF460 (zinc finger protein 460)
Species: Homo sapiens
Database: ChEA3 tissue library, upper GI
Content: genes co-expressed with the factor in samples of this tissue

Co-expressed genes (300):
H3C2 TFCP2L1 DENND11 VPS13D BIRC6 SMG1 RP1-37M3.8 H4C4 PLCG2 MACF1 AKAP13 H4C5 RP11-712B9.6 FOSL2 DYNC1H1 SOWAHB USP54 VPS13A PCNX1 AHNAK H1-5 H2BC10 PCDHGA11 HUWE1 LRP1
AP004289.2 DST TATDN2P2 MED13L CMTM4 BLTP2 MAPK6P3 HERC1 MGAT5 MYCBP2 RP11-430C7.2 EIF2AK3 RP11-272L13.4 SNRPGP18 AC124914.3 H3C11 GPR52 UBR4 ATL3 RP11-311B14.1 ITPR2 H1-4 RP11-603K19.1 TAS2R3 H2AC16
PANK3 RP11-829H16.5 MDN1 SUMO2P8 RP11-225N10.3 IL6ST ATP11B BMP2KL HECTD1 KLHL11 H2AC7 RP11-474L11.5 DUTP7 ZBTB7B XYLT1 SYNE2 QRSL1P3 BLTP1 UNC13B MARK2P8 SACK1A PTPRS IFNK DENND4C CCDC85C
PSD4 UTRN IL6STP1 HIPK2 TAS2R19 CTD-2540L5.9 EIF4B RNF169 ALPK3 AC019070.1 TAS2R31 RP11-797J4.1 NANOGP5 SPTBN1 CASTOR2 STAT3 TMEM14EP KMT2C TPSD1 B4GALNT2 LNPEP RP11-201O14.1 H4C16 SLC45A4 GLUL
PTTG1P1 RTL1 AF131215.1 LMTK2 CTB-78O21.1 H2BP1 USP34 TMEM181 AC006994.1 RP4-597J3.1 AC109631.1 FAT1 H4C6 PIGFP2 RP11-445J14.1 F5 MCM9 TPMTP2 RP11-767L7.1 ITGB3 RP11-767L7.2 TAS2R43 PLLP RNF213 ATP8A2P2
SMG1P1 CTD-2381F24.1 HIPK3 RAB11FIP1P1 PCDHGB3 RP11-160A9.3 ARHGEF12 PPEF2 EDDM3CP FEM1B TBC1D2B H2AC17 COBLL1 AC003989.4 AC096921.2 H3C15 H3C14 RIMBP3C H2BC17 SHLD2P2 LAMC1 KRT18P57 RP11-556O9.4 USP9X H3C7
IGHV3-23 HTT CYCSP38 H3C3 ELK4 CLTC H2AC21 ELAPOR1 RP11-674I16.1 AP000925.2 ZZEF1 IGF2R SACK1F ENTPD7 SPTAN1 RP13-36G14.3 ABLIM1 H2BC13 ARFGEF2 NBEAL2 LRBA VSIG8 EIF4EBP2 MTRNR2L8 HSPE1P26
LIFR H1-2 RESF1 H2AC11 PPP1R12B AHNAK2 H4C1 PHACTR2P1 SLC25A1P5 SMG1P3 TAS2R20 ASH1L UST NOTCH2 AMOTL1 ARAP2 GRAMD4 FAT3 CUL9 FHIP1A HIVEP2 EFCAB14 SLC12A2 DNAJC5 OSTCP8
RP11-488L18.4 TBC1D16 RP11-46A10.8 SACS CHCHD4P5 CTNND1 JADE2 MYRIP ITGA1 RP11-345I18.4 PTAR1 ZBTB37 DDX3X DOCK9 PCDHGA4 H6PD GOLGA3 RPL13P4 GCN1 PLEKHM2 RP1-47A17.1 KLF13 MCTP1 TPSB2 ARHGEF37
RP1-315G1.1 RP1-34B20.21 RAB27B ITGAV ZNF354B TRIM25 VPS13C CDC42BPB HIPK1 RP11-1212A22.1 CH17-60O17.7 PDHA1P1 DPP9 PATJ GS1-115G20.2 NSD1 PDXK RP11-177N22.2 PHB1P2 TRIP12 PEBP4 ZDHHC20 EPAS1 AKR1B10 ZMYM2
BIVM-ERCC5 FTH1P24 CTNNB1 IKZF1 LRRC37A4P AP000769.1 RP11-49K24.5 SLC35F5 DOCK1 ZBTB7C FER1L6 SSTR1 ARAP1 AC121251.1 TBC1D14 RANBP2 CSNK2A3 RP5-979D14.1 DOCK2 RP11-174F8.1 NBEAL1 CEP192 WDR74 SPG11 GSN
GJA1P1 LPP AHR RP11-673D15.9 RP5-916O11.3 CAMTA2 SGK1 MTND4P19 RIC1 COL12A1 RP11-241F15.3 BEND3 ACOX1 RP11-152F13.13 SCAP HERC3 ARHGEF11 ACACA CPD IGHD RPL23AP50 UBR5 ABCC1 CSPG4P10 ATP8B1
